# OAW-28

Organism: Homo sapiens
Source: Harmonizome dataset COSMIC Cell Line Gene CNV Profiles
Set type: cell line
Association: gene-cell line associations by copy number variation of gene across cell lines
Measurement: copy number variation by microarray

High copy number (269):
INPP5K, TRARG1, TANK, MYO1C, YWHAE, CRK, PITPNA, PITPNA-AS1, BHLHA9, CARMIL3, OPTC, ZNF343, TMC2, SNORD119, TGM3, PRELP, SNRPB, TGM6, PDRG1, RNF13, KIF3B, CCM2L, PDE6H, WWTR1-AS1, TTLL9,
ARHGDIB, WWTR1, ANKUB1, COMMD2, C12orf60, XKR7, MGP, ASXL1, RERG, ART4, PFN2, LOC646903, SMCO3, ERP27, GPR171, POFUT1, SERP1, CLRN1-AS1, TSC22D2, PLAGL2, CLRN1, TM9SF4, MED12L, DUSP15, EPS8,
SKP1P2, P2RY13, HCK, MYLK2, EIF2A, MIR5186, SIAH2, STRAP, TSPYL3, GPR87, PTPRO, P2RY14, P2RY12, IGSF10, FOXS1, SELENOT, NORAD, DERA, SLC15A5, LMO3, RBM39, MIR3919, AAR2, EPB41L1, IL12A,
C3orf80, MIR16-2, TPX2, IFT80, SCHIP1, SMC4, PHF20, CNBD2, SCAND1, TRIM59, MIR15B, KPNA4, ARL14, PPM1L, LOC647323, SCARNA7, DEFB115, DEFB122, HM13, BCL2L1, DEFB118, HM13-AS1, COX4I2, REM1, MIR3193,
DEFB124, DEFB123, DEFB119, DEFB116, DEFB121, ID1, LINC00028, OPA1, OPA1-AS1, ATP13A4, PLAAT1, MGC2889, ATP13A5, NLGN1, LINC00578, ZMAT3, PIK3CA, KCNMB2, MED30, SLC30A8, SNORA31, BAZ2B, CD302, ITGB6, LY75,
PLA2R1, LY75-CD302, MARCHF7, DHRS4L1, RBMS1, MIR4785, ABR, GINS4, GPAT4, GOLGA7, ANK1, AP3M2, PLAT, IKBKB, SLC20A2, POLB, SMIM19, VDAC3, DKK4, NKX6-3, KAT6A, SFRP1, CHRNB3, CHRNA6, THAP1,
MIR4469, RNF170, ZMAT4, MGST1, RERGL, HOOK3, GMNC, HGSNAT, SNAR-I, POTEA, FNTA, PIK3C2G, CAPZA3, PLCZ1, IQCJ-SCHIP1, MIR3974, TMEM207, CLDN16, P3H2, MIR944, CLDN1, IL1RAP, SLCO1C1, TP63, AEBP2,
ALG10, PDE3A, LOC100506393, PLEKHA5, MB21D2, SLCO1B3, SLCO1B1, FGD4, SLCO1B7, FGF12, NAALADL2-AS3, IAPP, RECQL, RNU6-78P, MIR4789, RESF1, GOLT1B, PYROXD1, H3-5, SLCO1A2, DENND5B-AS1, DNM1L, LDHB, AMN1, ETFBKMT,
GYS2, SYT10, PKP2, NAALADL2, SERPINI2, BICD1, DDX11-AS1, DENND5B, TSPAN11, DDX11, YARS2, TBL1XR1, LINC00941, SINHCAF, GOLIM4, PDCD10, OVOS2P, ZBBX, TMTC1, FLJ13224, SERPINI1, WDR49, KCNJ8, SNORA75, FAR2,
CAPRIN2, OVCH1, IPO8, OVCH1-AS1, ERGIC2, MIR551B, ST8SIA1, CMAS, EGFEM1P, ABCC9, REP15, MRPS35, KLHL42, MANSC4, CCDC91, ETNK1, PPFIBP1, PTHLH, C2CD5, SMCO2, FGFR1OP2, C12orf71, MED21, TM7SF3, BMAL2,
MIR2053, BHLHE41, INTS13, STK38L, MIR920, RASSF8-AS1, RASSF8, MIR4302, SSPN, ITPR2, CSMD3, LINC00477, SOX5, LINC02909, BCAT1, IRAG2, DNAI7, ETFRF1, KRAS

Low copy number (59):
- DTWD2 (DTW motif tRNA-uridine aminocarboxypropyltransferase 2)
- TNFAIP8 (TNF alpha induced protein 8)
- FAM170A (family with sequence similarity 170 member A)
- HSD17B4 (hydroxysteroid 17-beta dehydrogenase 4)
- DIP2A (DIP2 acetate--CoA ligase A)
- S100B (S100 calcium binding protein B)
- PRMT2 (protein arginine methyltransferase 2)
- TMEM220 (transmembrane protein 220)
- PIN4 (peptidylprolyl cis/trans isomerase, NIMA-interacting 4)
- DHRS7C (dehydrogenase/reductase 7C)
- TMEM238L (transmembrane protein 238 like)
- TMEM220-AS1 (TMEM220 antisense RNA 1)
- ERCC6L (ERCC excision repair 6 like DNA helicase)
- DMXL1 (Dmx like 1)
- FLJ44635
- NHSL2 (NHS like 2)
- GLP2R (glucagon like peptide 2 receptor)
- RTL5 (retrotransposon Gag like 5)
- PIRT (phosphoinositide interacting regulator of transient receptor potential channels)
- GAS7 (growth arrest specific 7)
- RCVRN (recoverin)
- SPANXA2-OT1 (SPANXA2 overlapping transcript 1)
- FAM86FP (family with sequence similarity 86 member F, pseudogene)
- FAM90A1 (family with sequence similarity 90 member A1)
- FAM66C (family with sequence similarity 66 member C)
- MIR1244-2 (microRNA 1244-2)
- RPH3AL (rabphilin 3A like (without C2 domains))
- LOC100506388
- AKAP10 (A-kinase anchoring protein 10)
- ALDH3A1 (aldehyde dehydrogenase 3 family member A1)
- LINC00670 (long independently transcribed non-coding RNA 670)
- USP43 (ubiquitin specific peptidase 43)
- ULK2 (unc-51 like autophagy activating kinase 2)
- CCDC144CP (coiled-coil domain containing 144C, pseudogene)
- CCDC144NL (CCDC144A N-terminal like (pseudogene))
- LINC01563 (long independently transcribed non-coding RNA 1563)
- TMEM11 (transmembrane protein 11)
- KCNJ12 (potassium inwardly rectifying channel subfamily J member 12)
- MAP2K3 (mitogen-activated protein kinase kinase 3)
- DHRS7B (dehydrogenase/reductase 7B)
- UGT2B28 (UDP glucuronosyltransferase family 2 member B28)
- HS3ST3A1 (heparan sulfate-glucosamine 3-sulfotransferase 3A1)
- SPECC1 (sperm antigen with calponin homology and coiled-coil domains 1)
- USP22 (ubiquitin specific peptidase 22)
- LINC02693 (long independently transcribed non-coding RNA 2693)
- FLJ36000 (uncharacterized FLJ36000)
- FAM27E5 (family with sequence similarity E5)
- UBBP4 (ubiquitin B pseudogene 4)
- MTRNR2L1 (MT-RNR2 like 1 (pseudogene))
- SHISA6 (shisa family member 6)
- SAMSN1-AS1 (SAMSN1 antisense RNA 1)
- LOC388813
- MIR744 (microRNA 744)
- NRIP1 (nuclear receptor interacting protein 1)
- ZNF18 (zinc finger protein 18)
- DNAH9 (dynein axonemal heavy chain 9)
- MAP2K4 (mitogen-activated protein kinase kinase 4)
- OR52N5 (olfactory receptor family 52 subfamily N member 5)
- OR52N1 (olfactory receptor family 52 subfamily N member 1)
